# lysosomal storage disease

Organism: Mus musculus
Source: Alliance of Genome Resources disease annotations
Further genes annotated only to more specific terms: 370
Evidence codes: IEA electronic annotation; TAS traceable author statement

An inherited metabolic disorder that involve an abnormal accumulation of substances inside the lysosome resulting from defects in lysosomal function.

Associated genes (16):
- Tmem44 (transmembrane protein 44): implicated via orthology, IEA based on laat-1 (Cel)
- Hexb (hexosaminidase B): implicated via orthology, IEA based on hexb (Dre)
- Tfeb (transcription factor EB): implicated via orthology, IEA based on Mitf (Dme)
- Aga (aspartylglucosaminidase): implicated via orthology, IEA based on AGA (Hsa)
- Slc66a1 (solute carrier family 66 member 1): implicated via orthology, IEA based on laat-1 (Cel)
- Mitf (melanogenesis associated transcription factor): implicated via orthology, IEA based on Mitf (Dme)
- Gla (galactosidase, alpha): implicated via orthology, IEA based on Gla (Rno)
- Tfec (transcription factor EC): implicated via orthology, IEA based on Mitf (Dme)
- Clcn7 (chloride channel, voltage-sensitive 7): implicated via orthology, IEA based on CLCN7 (Hsa), clcn7 (Dre)
- Tfe3 (transcription factor E3): implicated via orthology, IEA based on Mitf (Dme)
- Slc17a5 (solute carrier family 17 (anion/sugar transporter), member 5): implicated, TAS (Slc17a5<tm1Lex>)
- Vps16 (VSP16 CORVET/HOPS core subunit): implicated via orthology, IEA based on vps16 (Dre)
- Gga3 (golgi associated, gamma adaptin ear containing, ARF binding protein 3): implicated via orthology, IEA based on Gga (Dme)
- Gga2 (golgi associated, gamma adaptin ear containing, ARF binding protein 2): implicated via orthology, IEA based on Gga (Dme)
- Ctsa (cathepsin A): implicated via orthology, IEA based on CTSA (Hsa)
- Gga1 (golgi associated, gamma adaptin ear containing, ARF binding protein 1): implicated via orthology, IEA based on Gga (Dme)

Identifier: DOID:3211
Synonyms: disorder of lysosomal enzyme; inborn lysosomal enzyme disorder; lysosomal enzyme disorder; lysosomal enzyme disorders; lysosomal storage diseases; lysosomal storage metabolism disorder
Parent terms: is a inherited metabolic disorder
Child terms with annotated genes: Danon disease (1); aspartylglucosaminuria (1); pycnodysostosis (2); galactosialidosis (1); Schindler disease (1); cystinosis (3); mucopolysaccharidosis (19); beta-mannosidosis (1); Mannosidase Deficiency Diseases (2); Lysosomal Storage Diseases, Nervous System (44); lipid storage disease (345)
